# positive regulation of chemokine (C-C motif) ligand 5 production

Organism: Rattus norvegicus
Source: Gene Ontology annotations
Aspect: biological process
Evidence codes: IEA electronic annotation; ISO sequence orthology

Any process that activates or increases the frequency, rate, or extent of production of chemokine (C-C motif) ligand 5.

Genes annotated directly (6):
- Ticam2 (TIR domain containing adaptor molecule 2): involved in, IEA; ISO
- Adcyap1 (adenylate cyclase activating polypeptide 1): involved in, ISO
- Mavs (mitochondrial antiviral signaling protein): involved in, ISO
- Defb25 (defensin beta 25): involved in, ISO
- Trpv4 (transient receptor potential cation channel, subfamily V, member 4): involved in, IEA; ISO
- Mcoln2 (mucolipin TRP cation channel 2): acts upstream of or within, ISO

Identifier: GO:0071651
Synonyms: positive regulation of CCL5 production; positive regulation of RANTES production; positive regulation of Regulated upon Activation, Normal T-cell Expressed, and Secreted production
Parent terms: is a positive regulation of chemokine production; is a regulation of chemokine (C-C motif) ligand 5 production
Regulates: positively regulates chemokine (C-C motif) ligand 5 production
